# Diamond-Blackfan anemia 19

Organism: Saccharomyces cerevisiae S288C
Source: Alliance of Genome Resources disease annotations
Evidence codes: IEA electronic annotation

A Diamond-Blackfan anemia that has material basis in heterozygous mutation in the RPL35 gene on chromosome 9q33.3.

Associated genes (2):
- RPL35A (60S ribosomal protein uL29 RPL35A): implicated via orthology, IEA based on RPL35 (Hsa)
- RPL35B (60S ribosomal protein uL29 RPL35B): implicated via orthology, IEA based on RPL35 (Hsa)

Identifier: DOID:0111886
Synonyms: DBA19; RPL35-RELATED CONDITION; RPL35-related Diamond-Blackfan anemia
Parent terms: is a autosomal dominant disease; is a Diamond-Blackfan anemia
